Organism: Caenorhabditis elegans
Source: Alliance of Genome Resources curated wild-type expression

Genes expressed here (1):
- lin-12 (lin-12/Notch intracellular domain): (Nematoda Life Stage, in situ reporter) PMID:8647389

Structure: Z1.appaap hermaphrodite
Anterior epithelial sheath cell of proximal arms, have muscle fibers, of pedigree Z1.appaap.
Identifier: WBbt:0004496
Parent terms: is a anterior epithelial sheath cell of proximal gonadal arms
